S100A12 (Homo sapiens): relations recorded in curated interaction databases

S100A12 interacts with AGER (IntAct/HPRD) [PMID 10399917, 19386136]; CACYBP (HPRD) [PMID 12042313]; RIGI (BioGRID) [PMID 32513696]; SLC8A1 (IntAct) [PMID 31837246]; TNF (IntAct/BioGRID) [PMID 36555597]; TP53 (IntAct) [PMID 31837246].